Organism: Homo sapiens
Source: Enrichr library Rummagene transcription factors
Set type: gene sets mined from supplementary tables of open-access papers
Resource: https://rummagene.com/

Genes (25):
- AMH (anti-Mullerian hormone)
- CD79A (CD79a molecule)
- CFTR (CF transmembrane conductance regulator)
- CHGA (chromogranin A)
- CYP27B1 (cytochrome P450 family 27 subfamily B member 1)
- FST (follistatin)
- GHSR (growth hormone secretagogue receptor)
- IBSP (integrin binding sialoprotein)
- IFNG (interferon gamma)
- ITGAV (integrin subunit alpha V)
- LMNB1 (lamin B1)
- NOTCH2 (notch receptor 2)
- RARA (retinoic acid receptor alpha)
- SLC11A1 (solute carrier family 11 member 1)
- SLC40A1 (solute carrier family 40 member 1)
- SMPD3 (sphingomyelin phosphodiesterase 3)
- TCN2 (transcobalamin 2)
- TG (thyroglobulin)
- TNFRSF10A (TNF receptor superfamily member 10a)
- TNFRSF10B (TNF receptor superfamily member 10b)
- TNFRSF10C (TNF receptor superfamily member 10c)
- TNFRSF10D (TNF receptor superfamily member 10d)
- TRAF2 (TNF receptor associated factor 2)
- TWIST1 (twist family bHLH transcription factor 1)
- XBP1 (X-box binding protein 1)

Gene list: PMC9353191-Table 1.docx-0-RORA RORA
Study: PMC9353191
